MP_INNER_EAR_CYST
Mus musculus, MSigDB 2026.2.Mm, Mammalian Phenotype Ontology

presence of one or more abnormal membranous sacs in any component of the labyrinth, including the semicircular canals, vestibule and cochlea

Exact source: MP:0006287

Members (5):
Fgfr2 Foxi1 Gata3 Gbx2 Mafb
